HAUS5
Homo sapiens, Harmonizome dataset Pathway Commons Protein-Protein Interactions

HAUS augmin-like complex, subunit 5. HAUS5 is 1 of 8 subunits of the 390-kD human augmin complex, or HAUS complex. The augmin complex was first identified in Drosophila, and its name comes from the Latin verb 'augmentare,' meaning 'to increase.' The augmin complex is a microtubule-binding complex involved in microtubule generation within the mitotic spindle and is vital to mitotic spindle assembly (Goshima et al., 2008 [PubMed 18443220]; Uehara et al., 2009 [PubMed 19369198]).[supplied by OMIM, Jun 2010] (NCBI Entrez Gene Database, 23354)

Link: http://www.ncbi.nlm.nih.gov/gene/23354
Set type: interacting protein
Association: protein-protein associations from low-throughput or high-throughput protein-protein interaction data
Measurement: association by data aggregation

Genes (120):
IRS4, PTMS, RANGAP1, GNB2, RANBP2, AIFM1, TUBG2, CDIPT, PRKDC, LIMS2, MAGED1, RCN1, GNAL, PCM1, RSU1, SEC61A1, FASN, PNKD, ABCE1, ATP2A2, CCT4, TCP1, GNB1, HAUS4, SUMO1,
GLUD1, NDUFS3, GNAT3, LPCAT1, YAE1, YBX3, CLN6, BEGAIN, ERCC6L, TRABD, SLX4, TRIOBP, KNSTRN, GNAI1, TACC2, CEP250, TIMM50, TECR, SSR1, LIMS1, GCN1, CCT5, BORA, GNAI3, HAUS2,
NUP214, SSBP1, LRRFIP2, TPM1, TRIM28, RGPD8, TRAFD1, CCT2, PLK1, RHOT1, BICD2, DPM1, HAUS1, BSG, UBD, ACACA, HAUS6, RAF1, CCT7, SDF4, LONP1, CCT3, GNAI2, CCT6A, KIF24,
GNAS, RHOT2, TUBG1, RGS2, PARVB, SPAG5, GNB4, STUB1, POLR2B, GNAT1, VKORC1, GNAT2, NEDD1, PPP1R12A, RBBP7, PFKP, CEP97, ILK, SPAG9, SCO2, ATAD3A, WDCP, AKAP8L, CNNM3, WDR6,
HAUS3, RBM7, PARVA, FANCI, ZNF568, HAUS7, GNAO1, PRRC1, HACL2, TOPBP1, STXBP4, CAD, RAI14, ALDH18A1, NSUN2, CCT8, UBC, COXFA4, CYC1, HAUS8
